Gene list: hsa-miR-181c-5p
Species: Homo sapiens
Database: Harmonizome dataset MiRTarBase microRNA Targets
Link: http://mirtarbase.mbc.nctu.edu.tw/php/detail.php?mirtid=MIRT000233
Set type: microRNA
Association: target gene-microRNA associations from low-throughput or high-throughput microRNA targeting studies
Measurement: association by data aggregation

Genes (17):
- BCL2 (BCL2 apoptosis regulator)
- BMPR2 (bone morphogenetic protein receptor type 2)
- BTBD3 (BTB domain containing 3)
- CDX2 (caudal type homeobox 2)
- GATA6 (GATA binding protein 6)
- IL2 (interleukin 2)
- ISCA1 (iron-sulfur cluster assembly 1)
- KIT (KIT proto-oncogene, receptor tyrosine kinase)
- KRAS (KRas proto-oncogene, GTPase)
- NLK (nemo like kinase)
- NOTCH2 (notch receptor 2)
- NOTCH4 (notch receptor 4)
- SIRT1 (sirtuin 1)
- TIAL1 (TIA1 cytotoxic granule associated RNA binding protein like 1)
- TRIM2 (tripartite motif containing 2)
- TUB (TUB bipartite transcription factor)
- UBR7 (ubiquitin protein ligase E3 component n-recognin 7)
